liminal part of r4 alar plate
Mus musculus (genes given as human orthologs), Harmonizome dataset Allen Brain Atlas Adult Mouse Brain Tissue Gene Expression Profiles

Set type: tissue
Association: gene-tissue associations by differential expression of gene across tissues
Measurement: gene expression by in situ hybridization

High expression (118):
KLK7, ANO4, SLA2, ZMYM1, OR51I1, CA1, SPDYA, ZGRF1, BATF, POMT1, MRGPRX1, DIS3, GZMH, ETFBKMT, TREX2, PPL, BRIX1, PKN3, ADAMTS14, CIMAP1A, KIF12, VIPR2, DBH, SAP30L, TMEM86B,
AMER1, TMEM207, EPRS1, PARD3B, RND3, ERAL1, FLNC, GINS4, TMEM213, DQX1, KCTD15, BORA, GSTM3, TGM1, TCAIM, CDX4, DCAF10, P2RY2, MOGS, CD300C, CLIC6, HSF2BP, MSANTD1, MAP3K13, CLPB,
EIF1AX, ALKBH4, TRADD, TSEN2, FKBP11, OR6F1, TSKS, STK32A, SPAG9, LZTS2, RNF113A, PCYT2, CST9L, MS4A5, EVPL, BUD23, TPD52L3, UBR1, NUBP1, MAK16, PTCD2, PSMG1, ACTB, MEP1B, NDUFB4,
REL, LYSMD1, SGCA, GJB5, MATN3, THEM6, PFN3, CCR7, DDX59, AKTIP, YTHDF3, IL4, ATG2A, GLRX, GPR143, HSPB2, LRRC61, IFT43, MIEN1, FBF1, KCNQ4, TLX1, PYROXD1, MTAP, CDV3,
LYZL4, C11orf24, CELSR2, TATDN1, SIMC1, ORC5, NUDT22, ICAM4, NUDT5, SURF2, EIF1AD, ABCB9, SARM1, TONSL, TLR7, MRPL12, EID3, ABCF1

Low expression (162):
C3AR1, VWDE, C6orf15, MYOM3, ZNF384, VAX1, KIF4A, ZNF608, SH3YL1, TREM1, RAPGEF6, SERP2, GSC2, C1QTNF2, ZPLD1, GMNC, SH3BP2, SYT5, SLC25A38, GPR20, DPT, WFDC5, AMBN, METTL22, ZNF778,
TNFRSF18, TDP1, NADK, NPFF, GARIN5B, IL17RA, SLC6A16, CNTLN, TXN2, RBM39, SUSD5, ZNF616, DOCK5, LYPD5, CATSPERG, CDH1, MEIOC, ACVR2B, MEI4, C8orf74, TFCP2L1, PCDHGB6, MTMR12, ACMSD, CDON,
LIPG, ALG3, SH2D4B, CXCR1, OR9Q1, OR1I1, SLC22A16, FMO2, RAD51C, SPTB, MAJIN, OIP5, SLC66A2, TAS2R13, SP3, SLC46A2, HIPK4, MMP21, SUSD6, HIC1, ADGRF2P, TKTL1, RIC1, C2orf81, MAP3K10,
NSL1, CABP2, OR11L1, CPA3, ACKR2, TXNDC2, OPN4, ACER1, ANO2, FFAR3, NAT8B, PCDHGA7, GLDC, POLE2, CSTF2T, NUMBL, CCR8, LPAR5, MOS, ZC3H6, SLC9A2, MPZL3, DRD1, ZNF865, SPINT1,
OR5I1, KRT39, ADAMTS8, POU4F2, PATE2, PGK2, CPXM2, TMEM190, OR13A1, OSR2, MAGEB18, PRSS45P, WDR25, FZD3, FOXG1, SPNS3, DNASE1L3, LOC152586, GNRH1, CCDC175, PMCH, HLTF, SOX4, ZNF551, SYCP3,
THEMIS, CCDC71L, ADAM10, OSBPL3, PCSK4, STEAP3, NAGS, PNLIPRP2, GCFC2, POLQ, RNASE12, PPIC, VANGL1, OPN3, LRRK2, KDM6A, SNRNP40, SAP30BP, CCIN, ZDHHC11, SLC39A1, LECT2, RGSL1, PCDHGB3, HOXA6,
PRR14, LRRC38, GRB7, RASL11A, GPR161, SERINC4, ADGRF4, E2F5, GPBAR1, KLRB1, TMEM95, PLA2G3
